microRNA set: Plekha8
Species: Mus musculus
Database: miEAA, NPInter mature

microRNAs (3):
mmu-miR-29a-3p mmu-miR-29c-3p mmu-miR-29b-3p
